Organism: Homo sapiens
Source: Human Phenotype Ontology gene annotations

Genes with this phenotype in their diseases (2):
- LHCGR (luteinizing hormone/choriogonadotropin receptor): familial male-limited precocious puberty (OMIM:176410)
- CYP11B1 (cytochrome P450 family 11 subfamily B member 1): congenital adrenal hyperplasia due to 11-beta-hydroxylase deficiency (OMIM:202010, 5/7)

Phenotype: Precocious puberty in males
The onset of puberty before the age of 9 years in boys.
Identifier: HP:0008185
Synonyms: Early onset of puberty in males; Male precocious puberty
Parent terms: is a Precocious puberty
